Organism: Homo sapiens
Source: Harmonizome dataset HMDB Metabolites of Enzymes
Set type: metabolite
Association: protein-metabolite associations by manual literature curation
Measurement: association by literature curation

Genes (34):
APOA1, APOA4, APOA5, APOB, APOC3, APOE, CD36, CEL, CES1, CETP, CPT1A, CPT1B, CPT2, DGAT1, DGAT2, LIPA, LIPC, LIPE, LIPF, LIPG, LPL, MGLL, MOGAT1, MOGAT2, MOGAT3,
MTTP, P4HB, PLB1, PNLIP, PNLIPRP1, PNLIPRP2, PNPLA3, PNPLA4, SLC27A1

Gene set: TG(18:1(9Z)/18:4(6Z,9Z,12Z,15Z)/18:3(6Z,9Z,12Z))
Link: http://www.hmdb.ca/metabolites/HMDB50187
